Sox6 (SRY (sex determining region Y)-box 6)
Mus musculus, ChIP-Atlas target genes

Method: ChIP-seq peaks within 1 kb of the transcription start site, averaged over public experiments; at most 1,000 genes are listed

Genes ranked by mean peak score (1000):
Pde12, Pin4, Fbxl19, Zfp113, Dynlt2a2, Dynlt2a3, Exosc9, Tcte3, Ermard, Arb2a, Tmc6, Etv6, Clcn4, Pacs2, Magi1, Ermardl1, Ccar1, Evi5, Ermardl2, Cnp, Rbm25, Laptm4a, Btbd17, Sec31a, Clcn3,
Fez1, Adrm1, Ifnar1, Spty2d1, Top3a, Smcr8, Arih1, Mtf2, Cacng2, G3bp2, Ubl5, Fbxl12, Asf1a, Tpk1, Pigz, Rps29, Trmt44, Ptma, Slc35h1, Dglucy, Aanat, Rtf2, Gm5148, Chn2, Kif21a,
Hdac9, Tfip11, Dars2, Sbno2, Limch1, Ube2n, Zfp748, Zfp623, Cntn6, Tomm7, Arid2, Mapk10, Pcbp2, Acot1, Ube2g2, Fgd4, Zfp41, Slc29a3, Nwd1, Spag9, Rpl27, Myh14, Lmbr1l, Rnf114, Pex2,
Kdm3a, Man2b2, Ccni, 2010109A12Rik, Fkbp7, Leng8, Tma16, Tcf4, Thap1, Agmo, Tatdn1, Ndufb9, Usp2, Mtch1, Slc25a18, Pafah2, Mbtps2, Mien1, Hmgb1, Plcd4, Hes6, Rps19, Gstm7, Zfp292, Os9,
BC031181, Dhx8, Cltc, Eef1ece2, Eef1akmt4, Alg3, Fam219a, Dnai1, Rtn4, Yeats2, Exoc5, Ap5m1, Nup54, Ctnnb1, Ficd, Mx2, Lrrtm2, BC004004, Mterf1b, Clasp2, Slc10a6, Diaph1, Polr1has, Polr1h, Ssbp2,
Senp7, Afdn, Wwox, Aaas, Nuf2, Tia1, Prkar1a, Tmbim4, Calm3, Gm14092, Zfpl1, Cdca5, Mterf1a, Dock9, Chchd3, Scrt1, Schip1, Zfp180, Ccnt1, Ncam1, Zc3h12c, Map7d2, Btbd8, Polg, Smim5,
Pipox, Myt1, Cmtm5, Zfp787, Cxxc5, Eapp, Tspan11, Epc1, Cacybp, Zfp90, Eif1ad, Banf1, Trnt1, Cep120, Ankrd40, Adnp, Kdsr, Snrpc, Zscan2, Naxd, Capg, Erbin, Rps12, Nacc2, Dhx16,
Gatad2a, Arhgef39, Zc3h6, Uspl1, Mrpl34, Abhd8, Zmynd8, Srsf7, Trip4, Meis1, Nudt16, Zfp957, Gal3st1, Zfp24, Edem3, Ints9, Hmbox1, Psmd8, Tinf2, Exoc2, Chordc1, Rab2a, Ppp4r3b, Brinp2, Dact3,
Slx1b, Bola2, Ppp1r21, Pnrc1, Csnk1g2, Ankrd6, Tnks, Tmem258, Fen1, Man1b1, Macroh2a2, Tedc1, Htra2, Mideas, Shisal1, Ep400, Nsfl1c, Dguok, Zfand3, Txndc2, Ylpm1, Wdhd1, Socs4, Sh3gl1, Tssk6,
Ndufa13, Ldah, Cnpy2, Ing4, Ddx47, Trmt2a, Ranbp1, C9orf72, Top3b, Tmod2, Dcp1a, Rlim, Hexim2, Gorasp2, Kifc5b, Zfp87, Pdss1, Fra10ac1, Crem, Zbtb8os, Rbbp4, Vta1, Dll1, Nme1, Tmem65,
Poldip3, Birc6, Rhoj, Wdr36, Atp5mc3, Abtb2, Esyt2, Opa3, Gga1, Clip1, Med23, Cox7a2, Rdm1, Plekha7, Kmt2a, Pramel12, Pik3ca, Virma, Rrp1, Fabp5, Prepl, Camkmt, Utp3, Polr2a, Gxylt1,
Cdk11b, Psat1, Klhl18, Kif9, Ciao3, Hes5, H4c8, H4c11, Zbtb40, Gipc1, Pigu, Slc68a2, Cdr2, Ccdc88a, Vps4b, Sf3b5, Mrps33, Cipc, Dhx33, Arhgap11a, Ap1g1, Cutc, Cox15, 2510039O18Rik, Yipf2,
Timm29, Edem2, Fubp1, Dnajb4, Tmcc3, Hspa9, Mrps10, Ddit3, Thumpd3, Gm2237, Zfp277, Dock4, Ube2j2, Lrrc61, Mob3b, Slc33a1, Zdhhc14, Spg21, Ippk, Trappc3, Ttc14, Wbp1l, Chd8, Sgo2a, Arvcf,
Map3k20, Klf7, Chgb, H3c6, Zfp142, Lrp8, Bcs1l, Nrip1, Cyth1, Scamp5, Sphk2, Rpl18, Ist1, Micu2, BC052040, Dennd6b, Secisbp2, Ednrb, Twf1, Rsbn1, Gpatch2l, Rab11b, Rad1, Brix1, Mrpl39,
Ttc16, Ptrh1, BC048403, Hspe1, Hspd1, Eif4e2, Myo9b, Haus8, Narf, Rtkn, Mrpl30, Mitd1, Khdrbs1, Hjurp, A730008H23Rik, Nsun3, Cwc25, Cct8, Ago1, Ltbp1, Mrpl21, Ighmbp2, Rps3a1, Nufip2, Bmf,
Zfp560, Tmed2, Thsd7a, Kctd5, Asxl2, Txndc12, Btf3l4, Med15, Tbc1d22a, Zfp513, Skic2, Nelfe, Kifc1, Slx9, Cxxc1, Rpl15, Nkiras1, Rpl41, Saraf, Pigc, 4930558K02Rik, Xab2, Vash2, Pet100, Xpa,
Rpl3, Gm13290, Gm13289, Gm13285, Dcaf10, Ankzf1, Slc38a10, Ube2f, Trappc2b, Dpy19l4, Dhcr7, Ddx20, Kdm1a, Mfsd8, Gramd1b, Cox5a, Amotl2, Zfp384, Exosc4, Vps18, Isy1, Zfp408, Bet1, Eif2s1, Atp6v1d,
Ptp4a1, Tbpl1, Zscan12, Trib1, Eef1akmt2, Tgfbrap1, AI597479, Noazfp, D8Ertd738e, H4c18, Enpp3, Stx16, Cdk7, Septin9, Cfap20, Rgr, Invs, Erp44, Poc5, Elmod2, Fam149b, Ecd, Zfp553, Zfp668, Ost4,
Gtf2h3, Eif2b1, Arhgap32, Tomm40, T2, Nfe2, Rps27l, Hbp1, Ddost, Ak1, Tcea1, Agl, Tvp23b, Inip, Tut1, Med4, Polr3e, Agfg2, Kctd18, Ints12, Gstcd, Adprs, Snx14, Prkag1, Anks3,
Dnaaf8, Ppme1, C2cd3, Amd2, Amd1, Jrk, Tpp2, Ndufs7, Pum1, Cp, Bod1l, Ncapd2, Mrpl51, Calm1, Ostm1, Zfp607b, Rnf44, Csad, Slc39a13, Cald1, Gins3, Klhdc4, Gtf2b, Icmt, Cenpu,
Gadd45g, Tmem123, Tfb2m, Cnst, Sugct, Mplkip, Slc25a32, Dcaf13, Foxo3, Mtmr6, Tut7, Clptm1l, Proser1, Nhlrc3, Gdpd1, Arrdc4, Frg2f1, Foxj3, Zfat, Ccnl1, Wdr1, Kcnab2, Dgcr6, Knl1, Dgat1,
Fubp3, Tmem94, Rnf7, Ilf2, Zcrb1, Pphln1, Lonp2, Nvl, H4c9, Thg1l, Cdcp2, Mrpl1, Zfp869, Maml1, Tox4, Rab2b, Tmem131l, Setx, Tmed4, Vamp4, Slc39a9, Erh, Tmem198b, Dnajc14, Mtcl3,
Msantd4, Ccnj, Sdccag8, Cep170, Arpc1a, Slc35a1, Arpc5l, Lrrc59, Actr3, Josd2, Pla2g6, Ppp1r15b, Garin5a, Emc10, Dnajc13, Rnf103, Map2k6, Csnk1g1, Acp2, Arhgef1, Ptprg, Abr, Nfat5, Pik3cb, Mrnip,
Mettl25, Ccdc59, Rpf2, Pld1, H2aj, Sirt6, Ankrd24, Timp2, Zfp51, Tfg, Ccdc15, Ranbp2, Osbpl9, Trim67, Mon2, Itsn1, Cryzl1, Scrib, Usp9x, Rita1, Ddx54, Kifc3, Esco1, Sec61a1, Naa60,
Wdr25, Wars1, Hdgfl3, Megf8, Gspt1, Taf12, Rab5a, Lpin1, Cox20, Zc3h10, Flna, Orc4, Mbd5, Hinfp, Trip12, Fbxo36, Plpp7, Cnot10, Rnf216, Zfp105, Sorbs3, Slc25a45, Slx4ip, Mtmr9, Mkks,
Map2, Trim41, Csrnp2, Rb1cc1, Pik3c2b, Ilf3, Vangl2, Rbm34, Drg2, Uvssa, Scd4, Zfp646, Rnf166, Ctu2, Rcn2, Ndufaf7, Cebpz, Rab33b, Cd2bp2, Rab11fip2, Cyb5r3, Oasl1, Stx6, Nudcd3, Drc8,
Vac14, Timm10, P2ry12, Alkbh3, Alad, Smarcad1, Fzd1, Spdye4b, Rbak, Ttc41, Tomt, Lamtor1, Hsp90b1, Stox2, Sez6l, Ap1ar, Nmt2, Selenok, Prr7, Ap3s2, Ube2z, Alyref2, Zscan29, Rsad1, Ogt,
Rab5if, Rbbp9, Lrrc8a, Xpo6, Wbp1, Nsrp1, Atg101, Gm13287, Gm13275, Nabp1, Amn1, Plaa, Mafk, Riok2, Mapk6, Zc3h18, Ebag9, Frat2, Timm17b, Pqbp1, Mib2, Map1lc3b, Gpr155, Tuba1a, Zfp809,
Tiparp, Psmd3, Med6, Thoc1, Rps19bp1, Cmc1, Ahi1, Ube2d3, Tnpo3, Spred2, Phc1, A430033K04Rik, Oser1, Itgb1, Mtmr10, Ccar2, Dbnl, Csdc2, Wdfy2, Vps26c, Mrpl20, Gne, Polr2j, Mtdh, Mrm1,
Ubtf, Prkab1, Palb2, Dctn5, 1110004F10Rik, Snrpe, AW549877, Tpt1, Rbsn, Rpl37, Lrrc51, Cd276, Ptrhd1, Cenpo, Atg5, Tubb2b, Spred1, Gpr146, Gm973, Atosa, Polr2f, 1700088E04Rik, Rps26, Hif1an, Tcp1,
Septin7, Mrpl18, Fam181a, Snrpd3, Gucd1, Ccdc174, Btbd9, Aurkaip1, Cited2, Zfp146, Pde1a, Papolg, Nadsyn1, Prmt3, Sparc, Suco, Rnasel, Dhodh, Hsph1, Gtpbp4, Hnrnpab, Sowahc, Septin10, Epn1, Cyb5r4,
Rae1, Rbm18, Mrrf, Gle1, Bin3, Zfp398, Tnrc18, Ccng2, Rab30, Sash1, Prune1, Mindy1, B3galt2, Maged1, Ap2m1, Snn, Serinc3, Clp1, Tbrg4, Morc3, Tmem126a, Rbks, Puf60, Pdpk1, Galk2,
Cops2, Babam2, Slc39a3, Aasdh, Pigh, Cpsf6, Thap7, Rnf122, Pnkd, Grpel2, Tsnax, Itgb3bp, Efcab7, Ybey, Snrpb, Nol6, Mlec, Mcm3ap, Zzef1, Sdk1, Cyb5d2, Prdm4, Oaz2, Atg7, Pik3r3,
Ankrd11, Xaf1, Bclaf1, Ppp1r14b, Gtpbp10, Tmprss5, Tpm1, Tdrd7, Ppp1r11, Neurl2, Ctsa, Flad1, Haus6, F8a, Tspyl1, Gosr2, Tmem132a, Tatdn3, Rrm1, Nsl1, Phf14, Kxd1, Fasn, Npas4, Cirbp,
Eif4ebp2, Rab18, Grcc10, Ncbp3, Dap, Slc61a1, Gpatch8, Zfp983, Rrp15, Pts, Nfatc2, Gars1, Smarcd2, Alpl, Tulp4, Neil1, Borcs5, Usf1, Kansl2, Tmem222, Cstf2t, Asmt, Washc1, Stk16, Kdm5c,
Glb1l, Nynrin, Psmc2, Opa1, Hipk1, Dnajc2, Cog3, Clcf1, Ubxn2b, Tafa5, Xtbd1, Commd10, Pdlim5, Gar1, Zfp868, Rubcn, Gmfb, Fyttd1, Dnajc1, Uchl5, Ro60, H4f16, Tssc4, Cnn3, Cfap410,
Zfp319, Usp12, Usb1, Cog2, Capn10, Polr3b, Rpl9, Lias, Arhgap39, Dop1b, Ufl1, Naca, Klhl24, Mul1, Polq, Odc1, Obi1, Zbtb45, Fbxw7, Bhlhe40, Ubtd2, Rsph3a, Phb2, Emg1, Akap8,
Tbk1, Usp22, Tmub2, Mical3, Arl6ip5, Mcrs1, Ephb1, Stat3, Fosl2, Bcl2l11, Iba57, Tsn, Scnm1, Lysmd1, Abhd18, Ptov1, U2surp, Mpv17, Ppan, Pim3, Pisd, Abcd4, Aox1, Mcm7, Ap4m1,
Ube2q1, Dstn, Klhl20, Crebzf, Hnrnpr, Trmt10a, Mttp, Baz2b, Mrps31, Spout1, Zfp948, Spg11, Zfp882, Pcnp, Dapk3, Hibch, Ccnt2, Plin3, Mettl9, Atg16l1, Ulk2, Cpt2, Homer1, Zfp189, Mrpl50,
Txndc9, Rgl2, Eif5b, Cops7a, Ift172, Hdac10, Gadd45a, Etnk1, Slc35f5, Pdcd6ip, Hnrnpl, Ssbp1, Cstf1, Bms1, Aurka, Dnajb9, Birc2, Ap5z1, Arhgap24, Hlf, Wtap, Tsg101, Ptges2, Limk1, Zbtb21
